Organism: Schizosaccharomyces pombe
Source: PomBase single-locus phenotype annotations

Genes whose perturbation gives this phenotype (1):
- pxd1 (protein Pdx1): pxd1-PIP4A (amino_acid_mutation, Not assayed or wild type, reporter gene assay) PMID:32692737

Phenotype: increased double-strand break repair via single-strand annealing
A cellular process phenotype observed in the vegetative growth phase of the life cycle in which the occurrence of double-strand break repair via single-strand annealing is increased.
Identifier: FYPO:0007455
Synonyms: increased double-strand break repair via single-strand annealing during vegetative growth; increased double-strand break repair via SSA
Parent terms: is a abnormal double-strand break repair during vegetative growth
